# nadolol

Organism: Homo sapiens
Source: DSigDB
Evidence: text mining of abstracts

Genes named with it (1):
- CDT1 (chromatin licensing and DNA replication factor 1): PMID 23677858, 23920278, 23419354, 23419354, 23560393
